Disease: eating disorder
Species: Mus musculus
Database: Rat Genome Database disease ontology annotations
Description: A disease of mental health that is characterized by abnormal eating habits that may involve either insufficient or excessive food intake to the detriment of an individual's physical and emotional health.
Identifier: DOID:8670
Synonyms: appetite disorder; appetite disorders; Eating Disorders; Feeding and Eating Disorders; feeding disorder; feeding disorders
Parent terms: is a disease of mental health
Child terms with annotated genes: neuronal ceroid lipofuscinosis 15 (1); pica disease (10); bulimia nervosa (1); anorexia nervosa (4); Neurodevelopmental Disorder with Epilepsy, Cataracts, Feeding Difficulties, and Delayed Brain Myelination (1); Binge-Eating Disorder (5)
Evidence codes: IAGP association of genotype and phenotype; ISO sequence orthology

Genes annotated directly (2):
- Uts2 (urotensin 2): ISO from CTD PMID:16160878
- Hdac4 (histone deacetylase 4): IAGP from MouseDO; ISO PMID:24216484

Further genes annotated to more specific terms (22):
Htr4 Arid1a Mc4r Nr3c1 Akap6 Drd4 Deaf1 Nacc1 Cnr1 Mbd5 Comt Drd2 Drd1 Nexmif Igfals Clcn6 Hivep2 Rock1 Kmt2a Wdr26 H3f3b Taf1
